# Rarb (retinoic acid receptor, beta) (part 1 of 2)

Organism: Mus musculus
Source: TFLink, small- and large-scale evidence

Targets (6006):
1700010I14Rik, 1700018B08Rik, 1700056E22Rik, 1810024B03Rik, 1810062G17Rik, 2010109A12Rik, 2310022A10Rik, 2310057M21Rik, 2410002F23Rik, 2610008E11Rik, 2700049A03Rik, 2810408A11Rik, 3110001I22Rik, 3300002I08Rik, 4833439L19Rik, 4921504E06Rik, 4930503L19Rik, 4930519P11Rik, 4933406P04Rik, 4933424G06Rik, 4933427D14Rik, 4933430I17Rik, 6330409D20Rik, 6430548M08Rik, 9430015G10Rik,
9530068E07Rik, A130057D12Rik, A1cf, A330017A19Rik, A530016L24Rik, A730061H03Rik, A830005F24Rik, A830031A19Rik, A930002H24Rik, A930033H14Rik, AA474408, Aaas, Aacs, Aadat, Aagab, Aamdc, Aamp, Aar2, Aars1, Aarsd1, Aasdh, Aasdhppt, Aatk, Abat, Abca17,
Abca2, Abca3, Abca6, Abca7, Abcb11, Abcb1a, Abcb4, Abcb8, Abcc1, Abcc10, Abcc2, Abcd1, Abcf2, Abcf3, Abcg5, Abhd11, Abhd12, Abhd13, Abhd14a, Abhd14b, Abhd15, Abhd16a, Abhd17a, Abhd17b, Abhd17c,
Abhd18, Abhd2, Abhd4, Abhd5, Abhd8, Abi1, Abitram, Abl1, Abl2, Ablim3, Abr, Abraxas1, Abt1, Abtb1, Abtb2, Abtb3, Acaa1a, Acaca, Acacb, Acad10, Acad11, Acad12, Acadsb, Acap2, Acap3,
Acbd3, Acbd4, Accs, Acer2, Acer3, Acin1, Acly, Acmsd, Aco2, Acot12, Acot4, Acot7, Acot8, Acot9, Acox1, Acox2, Acox3, Acp2, Acp5, Acp6, Acsf2, Acsf3, Acsl3, Acsm1, Acss2,
Actb, Actg1, Actl6a, Actn1, Actn3, Actn4, Actr10, Actr1b, Actr2, Actr3, Acvr1b, Acvr2a, Acvrl1, Acy1, Acyp1, Adam10, Adam17, Adam9, Adamts3, Adck1, Adcy10, Adcy9, Adcyap1r1, Add1, Adgra3,
Adgrb1, Adgrb3, Adgrg6, Adgrv1, Adh1, Adh7, Adi1, Adipor2, Adk, Adnp, Adpgk, Adprh, Adprm, Adprs, Adrm1, Adss2, Adtrp, Aebp2, Aen, Afap1l1, Afdn, Aff4, Afg2a, Afg3l1, Aftph,
Agap2, Agbl3, Agbl5, Agfg2, Agk, Agl, Agmat, Ago1, Agpat1, Agpat2, Agpat3, Agpat5, Agps, Agtpbp1, Agxt, Ahctf1, Ahcy, Ahcyl1, Ahcyl2, Ahsg, Aifm2, Aig1, Aimp1, Aimp2, Airim,
Ajuba, Ak1, Ak2, Ak3, Akap11, Akap13, Akap7, Akap8, Akap8l, Akirin1, Akirin2, Akr1b1, Akr1b7, Akr1e1, Akt1, Akt1s1, Akt2, Aktip, Alad, Alas1, Albfm1, Alcam, Aldh16a1, Aldh1l1, Aldh5a1,
Aldh7a1, Aldh9a1, Aldoa, Alg10, Alg11, Alg12, Alg5, Alg8, Alg9, Alkbh4, Alkbh5, Alkbh6, Alkbh7, Alms1, Alpl, Als2, Als2cl, Alyref, Amacr, Ambra1, Amd1, Amdhd1, Amdhd2, Amer1, Amfr,
Amhr2, Amot, Amotl2, Amy1, Amz2, Anapc11, Anapc13, Anapc16, Anapc2, Anapc5, Angel1, Angptl8, Ank, Ank3, Ankfy1, Ankhd1, Ankle2, Ankra2, Ankrd10, Ankrd12, Ankrd13a, Ankrd13c, Ankrd16, Ankrd17, Ankrd27,
Ankrd28, Ankrd35, Ankrd37, Ankrd39, Ankrd40, Ankrd45, Ankrd46, Ankrd50, Ankrd54, Ankzf1, Anln, Ano6, Anp32a, Anp32e, Antkmt, Anxa5, Anxa7, Ap1ar, Ap1b1, Ap1g1, Ap1g2, Ap1m1, Ap1s1, Ap1s2, Ap2a1,
Ap2a2, Ap2b1, Ap2m1, Ap2s1, Ap3m1, Ap3m2, Ap3s2, Ap4e1, Ap4m1, Ap5m1, Ap5s1, Ap5z1, Apba3, Apbb1ip, Apbb2, Apbb3, Apc, Apeh, Aph1a, Aph1c, Api5, Aplf, Apmap, Apoa1, Apoa2,
Apoa5, Apob, Apoc2, Apoc4, Apoo, Apool, App, Appl1, Aptx, Aqp11, Aqr, Araf, Arap1, Arb2a, Arel1, Arf1, Arf2, Arf3, Arf4, Arf6, Arfgap1, Arfgap2, Arfgap3, Arfgef1, Arfgef2,
Arfrp1, Arg1, Arhgap1, Arhgap10, Arhgap11a, Arhgap12, Arhgap17, Arhgap20, Arhgap21, Arhgap22, Arhgap23, Arhgap26, Arhgap28, Arhgap29, Arhgap32, Arhgap35, Arhgap39, Arhgap42, Arhgef1, Arhgef10, Arhgef10l, Arhgef12, Arhgef18, Arhgef19, Arhgef2,
Arhgef26, Arhgef37, Arid1a, Arid2, Arid3b, Arid4a, Arih1, Arih2, Ark2n, Arl13b, Arl15, Arl16, Arl2, Arl5a, Arl5b, Arl6ip5, Arl6ip6, Arl8a, Arl8b, Armc1, Armc6, Armc8, Armc9, Armcx5, Armh1,
Arpc2, Arpc3, Arpc5l, Arrdc1, Arrdc3, Arrdc4, Arsa, Arv1, As3mt, Asap1, Asb1, Asb15, Asb17, Asb6, Ascc1, Ascc3, Asf1a, Asf1b, Ash2l, Asic1, Asl, Asnsd1, Aspdh, Asph, Asphd1,
Aspm, Aspscr1, Aste1, Asxl1, Asxl2, Atad2, Atad2b, Atad5, Atcay, Ate1, Atf1, Atf2, Atf6, Atf7, Atf7ip, Atg101, Atg13, Atg14, Atg16l2, Atg2a, Atg4b, Atg4c, Atg5, Atg7, Atg9a,
Atic, Atl1, Atl2, Atl3, Atmin, Atn1, Atosa, Atosb, Atox1, Atp10d, Atp11a, Atp11c, Atp1a1, Atp23, Atp2a2, Atp2b2, Atp2c2, Atp5f1b, Atp5f1c, Atp5f1d, Atp5f1e, Atp5mc1, Atp5mc2, Atp5mc3, Atp5mf,
Atp5mg, Atp5mj, Atp5mk, Atp5pb, Atp5pd, Atp5pf, Atp6ap1, Atp6v0a1, Atp6v0a2, Atp6v0a4, Atp6v0b, Atp6v0c, Atp6v0e, Atp6v1b2, Atp6v1d, Atp6v1h, Atp7a, Atp7b, Atp8a1, Atp8b1, Atp9b, Atpaf2, Atpsckmt, Atr, Atraid,
Atrn, Atrnl1, Atxn1, Atxn1l, Atxn2, Atxn2l, Atxn3, Atxn7l1, Atxn7l2, AU040320, AU041133, Auh, Aunip, Aup1, Aurka, Aurkb, Avl9, Avpi1, AW554918, Axin1, Axin2, Azgp1, Azi2, Azin1, B230307C23Rik,
B2m, B3galnt2, B3gat3, B4galt1, B4galt3, B4galt7, B9d1, Babam2, Bace2, Bach1, Bach2, Bad, Bag4, Bahcc1, Bahd1, Baiap2, Baiap2l1, Bambi, Banf1, Banp, Bap1, Bard1, Baz1a, Baz1b, Baz2b,
Bbc3, Bbox1, Bbs10, Bbs12, Bbs5, Bbs7, Bbx, BC049762, Bcap31, Bcar3, Bcas3, Bcat2, Bcdin3d, Bckdha, Bckdk, Bcl10, Bcl11b, Bcl2l1, Bcl2l11, Bcl2l12, Bcl3, Bcl6, Bcl7b, Bcl7c, Bclaf1,
Bclaf3, Bcorl1, Bcr, Bdh1, Bdnf, Bend7, Bet1l, Bfar, Bhlhe41, Bhmt, Bhmt2, Bicdl1, Bik, Bin1, Bin3, Birc2, Birc3, Birc5, Birc6, Bivm, Blcap, Blm, Blmh, Bloc1s5, Blvrb,
Bmal1, Bmf, Bmi1, Bmp2k, Bmpr1a, Bms1, Bnip3, Bod1l, Bok, Bola2, Bora, Borcs6, Borcs8, Bpgm, Bphl, Bpnt2, Bptf, Brap, Brca1, Brca2, Brcc3, Brd2, Brd3, Brd4, Brf1,
Brf2, Bri3, Brip1, Brk1, Brme1, Brms1, Brsk2, Brwd1, Bsdc1, Bsg, Btbd10, Btbd19, Btbd2, Btbd7, Btbd8, Btd, Btf3, Btf3l4, Btg1, Btg2, Btg3, Btrc, Bub1, Bud13, Bud23,
Bud31, Bzw1, C1galt1, C1qbp, C1qtnf1, C1qtnf4, C2cd2, C2cd2l, C2cd3, C2cd5, C3, C8a, C8g, Ca11, Ca14, Ca5a, Ca7, Ca8, Caap1, Cab39l, Cabin1, Cabyr, Cacna1d, Cacnb1, Cacnb2,
Cacng4, Cactin, Cacul1, Cacybp, Cadm2, Cage1, Calcoco1, Calm1, Calm2, Calm3, Calr, Calu, Camk1d, Camk2d, Camk2n1, Caml, Camta1, Cand1, Cant1, Canx, Cap1, Capn15, Capn5, Capn7, Capsl,
Capza1, Card10, Carhsp1, Cars1, Casc3, Casd1, Casp2, Casp8ap2, Casp9, Catspere2, Cbarp, Cbfa2t2, Cbfa2t3, Cbfb, Cbl, Cblb, Cblc, Cbll1, Cbln2, Cbr3, Cbs, Cbx1, Cbx2, Cbx4, Cbx5,
Cbx6, Cbx7, Cby3, Cc2d1a, Cc2d1b, Ccar2, Ccdc107, Ccdc124, Ccdc126, Ccdc127, Ccdc134, Ccdc14, Ccdc146, Ccdc148, Ccdc150, Ccdc159, Ccdc162, Ccdc163, Ccdc169, Ccdc17, Ccdc171, Ccdc174, Ccdc18, Ccdc191, Ccdc30,
Ccdc34, Ccdc38, Ccdc40, Ccdc47, Ccdc51, Ccdc57, Ccdc59, Ccdc61, Ccdc62, Ccdc66, Ccdc73, Ccdc85b, Ccdc85c, Ccdc86, Ccdc87, Ccdc88a, Ccdc9, Ccdc92, Ccdc97, Ccl25, Ccm2l, Ccna2, Ccnb2, Ccnc, Ccndbp1,
Ccne1, Ccnf, Ccng2, Ccnh, Ccni, Ccnj, Ccnk, Ccnl1, Ccnl2, Ccno, Ccnt1, Ccnt2, Ccny, Ccpg1, Ccs, Ccsap, Ccser2, Cct2, Cct3, Cct4, Cct5, Cct7, Cct8, Ccz1, Cd164,
Cd2ap, Cd2bp2, Cd38, Cd81, Cd93, Cdadc1, Cdan1, Cdc123, Cdc14b, Cdc16, Cdc23, Cdc25a, Cdc25c, Cdc26, Cdc34, Cdc37, Cdc40, Cdc42, Cdc42bpb, Cdc42ep3, Cdc42ep4, Cdc42se1, Cdc42se2, Cdc50a, Cdc5l,
Cdc6, Cdca2, Cdca3, Cdca4, Cdca5, Cdca7, Cdca8, Cdh2, Cdh24, Cdh7, Cdin1, Cdipt, Cdiptos, Cdk1, Cdk10, Cdk12, Cdk13, Cdk19, Cdk4, Cdk5, Cdk5r1, Cdk5r2, Cdk5rap1, Cdk5rap3, Cdk7,
Cdk8, Cdkal1, Cdkl2, Cdkl3, Cdkn1a, Cdkn2a, Cdkn2aip, Cdkn2d, Cdnf, Cdo1, Cdon, Cdr2, Cds2, Cdt1, Cdv3, Cdyl, Cebpa, Cebpg, Cebpz, Celf2, Celf3, Celf5, Cemip2, Cenatac, Cend1,
Cenpa, Cenpc1, Cenpe, Cenpf, Cenpk, Cenpl, Cenpt, Cenpu, Cenpw, Cenpx, Cep104, Cep112, Cep120, Cep126, Cep131, Cep152, Cep164, Cep19, Cep192, Cep20, Cep290, Cep350, Cep41, Cep44, Cep55,
Cep57, Cep63, Cep68, Cep83, Cep85, Cep89, Cep95, Cept1, Cers2, Cers6, Cert1, Ces1d, Ces2a, Cetn2, Cetn3, Cetn4, Cfap119, Cfap126, Cfap184, Cfap20, Cfap298, Cfap36, Cfap410, Cfap52, Cfap54,
Cfap97, Cfap97d1, Cfh, Cfhr1, Cfhr4, Cfl2, Cggbp1, Cgn, Cgref1, Cgrrf1, Chac1, Chad, Chadl, Chaf1a, Chaf1b, Champ1, Chchd1, Chchd2, Chchd2l2, Chchd3, Chchd5, Chchd6, Chchd7, Chd1, Chd2,
Chd3, Chd4, Chd6, Chd8, Chd9, Cherp, Chi3l1, Chic2, Chid1, Chka, Chkb, Chmp1a, Chmp3, Chmp4b, Chmp6, Chmp7, Chn1, Chordc1, Chp1, Chrac1, Chrm1, Chrna2, Chst12, Chst15, Chst2,
Chsy1, Chsy3, Chtf18, Chtop, Chuk, Churc1, Ciao1, Ciao2b, Ciao3, Ciapin1, Ciart, Cibar1, Cic, Cilk1, Cimap2, Cimip3, Cinp, Cip2a, Cirbp, Cirsr, Cisd1, Cisd3, Cish, Cited2, Ciz1,
Ckap2l, Ckap5, Cks1b, Clcc1, Clcn2, Clcn3, Clcn7, Cldn12, Cldn3, Cldn34c1, Clec2d, Clec2h, Clec4g, Clhc1, Clic4, Clk1, Clk2, Clk4, Clmp, Cln8, Clptm1, Clptm1l, Clpx, Clspn, Cltc,
Clu, Cluh, Cmas, Cmbl, Cmc1, Cmc4, Cmtm6, Cmtm8, Cmtr1, Cnbd2, Cnbp, Cndp2, Cnep1r1, Cnih4, Cnksr2, Cnn3, Cnnm2, Cnnm3, Cnot1, Cnot10, Cnot11, Cnot12, Cnot2, Cnot3, Cnot6,
Cnot6l, Cnot8, Cnot9, Cnp, Cnppd1, Cnpy3, Cnrip1, Cntn5, Cntnap2, Cntrl, Coa5, Coa6, Coa7, Cobll1, Cog2, Cog5, Cog8, Coil, Col1a2, Colgalt2, Commd10, Commd2, Commd3, Commd5, Commd6,
Copb1, Copb2, Copg2, Cops2, Cops4, Cops6, Cops7a, Cops7b, Cops8, Copz1, Coq10b, Coq3, Coq4, Coq5, Coq6, Coq7, Coq8a, Coq8b, Coq9, Coro7, Cotl1, Cox10, Cox11, Cox14, Cox15,
Cox17, Cox19, Cox20, Cox5a, Cox5b, Cox5b-ps, Cox6a1, Cox6b1, Cox6c, Cox7a2, Cp, Cpap, Cpd, Cpe, Cpeb2, Cpeb4, Cped1, Cpm, Cpn2, Cpne3, Cpne5, Cpox, Cpped1, Cpsf1, Cpsf4,
Cpt1c, Cpt2, Cptp, Cramp1, Creb3l2, Creb3l3, Crebl2, Crebrf, Crebzf, Creg1, Creld1, Creld2, Crem, Cript, Crk, Crkl, Crlf3, Crnkl1, Crocc, Crot, Crp, Crtc1, Crtc2, Cry1, Cry2,
Cryab, Crybb3, Crym, Cryz, Cryzl1, Cs, Csde1, Cse1l, Csmd3, Csnk1a1, Csnk1d, Csnk1g1, Csnk1g2, Csrnp3, Csrp1, Csrp3, Cst3, Cstf1, Cstf2t, Cstf3, Ctbp1, Ctdsp2, Cth, Ctnnal1, Ctnnb1,
Ctnnbl1, Ctnnd1, Ctsd, Ctsl, Ctsz, Cttn, Cttnbp2, Cttnbp2nl, Ctu2, Cul1, Cul3, Cul4a, Cul4b, Cul9, Cuta, Cwc15, Cwc22, Cwc27, Cwf19l2, Cxcl11, Cxxc1, Cxxc5, Cyb561d2, Cyb5a, Cyb5b,
Cyb5d1, Cyb5d2, Cyb5r4, Cyb5rl, Cyc1, Cyfip2, Cyhr1, Cyld, Cyp17a1, Cyp1a2, Cyp26a1, Cyp27a1, Cyp2a22, Cyp2c50, Cyp2c68, Cyp2d10, Cyp2d26, Cyp2d40, Cyp2f2, Cyp2r1, Cyp2u1, Cyp3a25, Cyp51, Cyp7b1, Cyp8b1,
Cyren, Cyria, Cyrib, Cysrt1, Cystm1, Cyth1, Cyth2, Czib, D130043K22Rik, D16Ertd472e, D2hgdh, D3Ertd751e, D5Ertd579e, D930048N14Rik, Dact2, Dad1, Dagla, Dapk1, Dapk3, Dars2, Dazap1, Dbf4, Dbi, Dbil5, Dbndd2,
Dbnl, Dbp, Dbr1, Dcaf10, Dcaf11, Dcaf12, Dcaf13, Dcaf15, Dcaf4, Dcaf5, Dcaf6, Dcaf7, Dcakd, Dcbld2, Dclre1a, Dclre1c, Dcp1a, Dcph1, Dctn1, Dctn2, Dctn4, Dctn5, Dcun1d3, Dcun1d4, Dcxr,
Dda1, Ddb1, Ddb2, Ddc, Ddhd1, Ddhd2, Ddi2, Ddit4, Ddn, Ddost, Ddrgk1, Ddt, Ddx1, Ddx17, Ddx18, Ddx19b, Ddx20, Ddx24, Ddx25, Ddx27, Ddx39a, Ddx39b, Ddx3y, Ddx41, Ddx42,
Ddx46, Ddx51, Ddx54, Ddx55, Ddx56, Ddx59, Decr2, Dedd, Dedd2, Defb6, Dek, Dele1, Dennd11, Dennd1b, Dennd4a, Dennd4c, Denr, Depdc1b, Depdc5, Depp1, Deptor, Derl3, Desi1, Dexi, Dffb,
Dgat1, Dgki, Dgkz, Dguok, Dhcr7, Dhdds, Dhfr, Dhodh, Dhps, Dhrs1, Dhrs13, Dhrs3, Dhrs7, Dhrs7b, Dhtkd1, Dhx15, Dhx16, Dhx29, Dhx32, Dhx33, Dhx36, Dhx38, Dhx57, Dhx8, Diablo,
Diaph1, Diaph3, Dicer1, Dido1, Dimt1, Dip2b, Diras2, Dis3, Dis3l2, Dkk4, Dlat, Dlc1, Dld, Dlg1, Dlgap2, Dlgap4, Dlgap5, Dlst, Dlx5, Dmap1, Dmgdh, Dmkn, Dmtf1, Dmtn, Dmwd,
Dmxl1, Dmxl2, Dna2, Dnaaf10, Dnaaf19, Dnaaf3, Dnaaf5, Dnah6, Dnai1, Dnai4, Dnaja1, Dnaja3, Dnaja4, Dnajb1, Dnajb11, Dnajb12, Dnajb4, Dnajb5, Dnajb9, Dnajc1, Dnajc11, Dnajc13, Dnajc15, Dnajc16, Dnajc19,
Dnajc2, Dnajc24, Dnajc30, Dnajc4, Dnajc5, Dnajc7, Dnal4, Dnase2a, Dnlz, Dnm1l, Dnm2, Dnmt1, Dnmt3a, Dnpep, Dnttip2, Dock3, Dock4, Dock7, Dock8, Dock9, Dohh, Dolk, Dolpp1, Dop1a, Dop1b,
Dot1l, Dpagt1, Dpf1, Dpf3, Dph1, Dph3, Dph7, Dpm3, Dpp3, Dpp7, Dpp9, Dpy19l1, Dpy19l3, Dpy19l4, Dr1, Dram2, Drc10, Drc3, Drg1, Drg2, Drosha, Dsc2, Dsg2, Dstn, Dstyk,
Dtd2, Dtnb, Dtwd1, Dtymk, Dus1l, Dus2, Dus4l, Dusp1, Dusp10, Dusp11, Dusp16, Dusp22, Dusp23, Dusp28, Dusp3, Dusp6, Dusp7, Dusp8, Dut, Dvl1, Dync1h1, Dync1li1, Dync2li1, Dynll1, Dynlrb1,
Dynlrb2, Dyrk1b, Dyrk2, Dzank1, Dzip3, E130116L18Rik, E2f1, E2f4, E2f5, E2f8, E4f1, Eaf1, Eapp, Ebag9, Ebp, Ebpl, Ecd, Ece1, Echdc1, Echdc2, Echs1, Eci2, Ecpas, Ect2, Eda,
Edem3, Edf1, Edrf1, Eea1, Eef1a1, Eef1akmt3, Eef1b2, Eef1d, Eef1g, Eef2k, Eef2kmt, Eefsec, Eeig1, Eeig2, Eepd1, Efcab14, Efcab7, Efhc1, Efna1, Efnb2, Eftud2, Egf, Egfr, Egln2, Egln3,
Egr1, Egr4, Ehbp1, Ehd1, Ehd3, Ehmt2, Eif1, Eif1ad, Eif1b, Eif2a, Eif2ak1, Eif2ak3, Eif2b1, Eif2b4, Eif2b5, Eif2d, Eif2s3y, Eif3e, Eif3g, Eif3l, Eif3m, Eif4a1, Eif4a2, Eif4a3, Eif4b,
Eif4e, Eif4e2, Eif4ebp2, Eif4ebp3, Eif4enif1, Eif4g1, Eif4g2, Eif4g3, Eif4h, Eif5, Eif5b, Elac2, Elavl1, Elf1, Elf2, Ell, Elmo2, Elmod3, Eloa, Elovl3, Elovl5, Elp1, Elp4, Elp6, Emc10,
Emc3, Emc7, Emc9, Eme2, Emg1, Eml3, Eml5, Eml6, Endog, Engase, Eno1, Eno4, Enox1, Enpp5, Ensa, Entpd1, Entpd5, Entpd6, Entpd7, Entpd8, Entr1, Eny2, Ep300, Epas1, Epb41,
Epb41l2, Epg5, Epha2, Epha7, Ephb2, Ephb4, Ephb6, Ephx4, Epm2a, Epm2aip1, Epn1, Epo, Epop, Eprs1, Eps15, Eps15l1, Erc1, Ercc2, Ercc4, Ercc6l, Ercc6l2, Ercc8, Erg28, Ergic1, Erh,
Eri2, Eri3, Erich2, Erlin1, Erlin2, Ero1a, Ero1b, Erp29, Erp44, Esam, Esco1, Esf1, Esrra, Esyt2, Etfa, Etfb, Etfdh, Etnk2, Etnppl, Ets1, Ets2, Etv1, Etv3, Etv5, Eva1c,
Evc2, Evi5, Evi5l, Exd1, Exo5, Exoc1, Exoc2, Exoc5, Exoc6b, Exoc7, Exosc1, Exosc4, Exosc5, Exosc8, Extl3, Eya3, Ezh2, Ezr, F10, F11r, F2, F2r, Fa2h, Faah, Faap100,
Faap24, Fabp5, Fadd, Fads6, Faf1, Fah, Fahd1, Faim, Fam107b, Fam110a, Fam110b, Fam117a, Fam117b, Fam120a, Fam133b, Fam135a, Fam135b, Fam149b, Fam161b, Fam168b, Fam169b, Fam174c, Fam185a, Fam193a, Fam204a,
Fam20b, Fam20c, Fam216a, Fam219a, Fam220a, Fam222b, Fam227b, Fam228b, Fam234b, Fam32a, Fam3a, Fam43a, Fam53b, Fam53c, Fam72a, Fam76b, Fam89b, Fam8a1, Fam90a1b, Fam98c, Fanca, Fancb, Fancd2, Fancf, Fanci,
Fank1, Far1, Farsa, Fas, Fastk, Fastkd2, Fastkd3, Fastkd5, Fau, Fbh1, Fblim1, Fbp1, Fbrsl1, Fbxl18, Fbxl20, Fbxl21, Fbxl3, Fbxl6, Fbxl8, Fbxo11, Fbxo24, Fbxo30, Fbxo32, Fbxo34, Fbxo36,
Fbxo38, Fbxo42, Fbxo43, Fbxo45, Fbxo48, Fbxo5, Fbxo7, Fbxo8, Fbxw5, Fbxw7, Fcf1, Fcho2, Fchsd1, Fcna, Fdft1, Fdps, Fdx1, Fdxacb1, Fdxr, Fech, Fem1c, Fermt2, Fezf1, Fgd4, Fgd6,
Fgf1, Fgf9, Fgfr1, Fgfr3, Fgfrl1, Fggy, Fhad1, Fhip2a, Fhod3, Fibcd1, Fibp, Ficd, Fis1, Fitm2, Fiz1, Fkbp11, Fkbp14, Fkbp4, Fkbp8, Fktn, Flad1, Fli1, Flii, Flrt2, Flt3l,
Flvcr1, Flvcr2, Flywch1, Flywch2, Fmn1, Fmn2, Fmnl3, Fmo1, Fmo5, Fmr1, Fn1, Fn3k, Fnbp1, Fnbp4, Fndc3b, Fnip1, Fnip2, Fnta, Fntb, Focad, Fosl2, Foxa1, Foxc2, Foxj3, Foxk1,
Foxk2, Foxm1, Foxo1, Foxo3, Foxo6, Foxp1, Foxp4, Foxq1, Foxred1, Fpgs, Fra10ac1, Frat1, Frat2, Frg2f1, Frmd5, Frmd6, Frs2, Frs3, Fryl, Fscn1, Fstl3, Fth1, Ftsj1, Fubp1, Fubp3,
Fuom, Furin, Fut8, Fuz, Fv1, Fxr1, Fxr2, Fyco1, Fzd1, Fzd4, Fzd5, Fzd7, Fzd8, Fzr1, G3bp1, G3bp2, G6pc1, G6pc3, Gaa, Gabarapl1, Gabarapl2, Gabbr1, Gabpb1, Gabpb2, Gabra1,
Gabra2, Gabrd, Gabrg3, Gad1, Gadd45a, Gadd45b, Gak, Gale, Galk2, Galns, Galnt1, Galnt13, Galnt18, Galr3, Galt, Gan, Ganab, Ganc, Gar1, Garin5a, Gars1, Gart, Gas2, Gas2l1, Gas7,
Gata6, Gatad2a, Gatad2b, Gatb, Gatc, Gatd1, Gatd3a, Gba2, Gbe1, Gbf1, Gbp10, Gbp11, Gbp6, Gbp8, Gbp9, Gc, Gcat, Gcc1, Gchfr, Gck, Gclm, Gcn1, Gda, Gdap2, Gde1,
Gdf9, Gdi1, Gdi2, Gdpgp1, Gemin4, Gemin8, Get4, Gfm2, Gfod1, Gfpt1, Gga1, Gga2, Ggact, Ggct, Ggnbp1, Ggt6, Ggt7, Ghitm, Ghr, Gid4, Gid8, Gigyf2, Gin1, Ginm1, Gins1,
Gins2, Gins3, Gins4, Gipc1, Gjb1, Gjb2, Gk, Gk5, Glb1l, Glcci1, Glce, Gle1, Glg1, Gli1, Glo1, Glrx2, Glrx3, Glrx5, Gls, Gls2, Gltp, Glud1, Glyr1, Gm10447, Gm10549,
Gm10644, Gm10717, Gm10778, Gm10941, Gm11175, Gm12258, Gm15737, Gm20390, Gm20403, Gm20431, Gm20458, Gm20695, Gm20708, Gm21974, Gm21981, Gm26920, Gm26938, Gm28043, Gm28047, Gm28230, Gm28778, Gm29427, Gm3336, Gm3625, Gm42791,
Gm42878, Gm42957, Gm43302, Gm43517, Gm43552, Gm43738, Gm527, Gm5444, Gm5447, Gm5464, Gm5475, Gm6658, Gm7008, Gm9945, Gm9955, Gm9958, Gmfb, Gmfg, Gmppa, Gmppb, Gna11, Gna12, Gnai2, Gnal, Gnaq,
Gnaz, Gnb1, Gnb2, Gne, Gng5, Gng7, Gnl2, Gnl3, Gnmt, Gnpda1, Gnpnat1, Gnptg, Gns, Golga2, Golga3, Golga5, Golga7, Golga7b, Golim4, Golph3l, Golt1b, Gorab, Gosr1, Gosr2, Got1,
Gpaa1, Gpam, Gpat4, Gpatch1, Gpatch11, Gpatch2, Gpatch3, Gpatch8, Gpcpd1, Gpd1l, Gpd2, Gphn, Gpi1, Gpkow, Gpld1, Gpn1, Gpn3, Gpr108, Gpr137, Gpr137c, Gpr146, Gpr151, Gpr19, Gpr85, Gpr88,
Gprasp1, Gprasp3, Gprc5a, Gps1, Gpsm1, Gpt, Gpt2, Gpx4, Grb14, Grb2, Grb7, Grcc10, Grhpr, Gria1, Grin1, Grin2b, Grip1, Gripap1, Grk4, Grk6, Grm2, Grn, Grpel1, Grsf1, Gsap,
Gsg1l, Gsk3a, Gsk3b, Gspt1, Gsta3, Gsta4, Gstcd, Gstk1, Gstm4, Gstm7, Gstt2, Gstz1, Gtf2a2, Gtf2b, Gtf2e2, Gtf2f2, Gtf2h2, Gtf2h3, Gtf2h5, Gtf2i, Gtf3c1, Gtf3c3, Gtf3c5, Gtf3c6, Gtpbp1,
Gtpbp3, Gtpbp4, Gtpbp6, Gtse1, Gucd1, Gucy1a1, Guf1, Guk1, Gusb, Gys1, H13, H1f0, H1f2, H2ac11, H2ac12, H2ac13, H2ac22, H2ac23, H2ac4, H2ac6, H2ac7, H2ac8, H2aj, H2az1, H2az2,
H2bc12, H2bc22, H2bc4, H2bc7, H3-3a, H3c2, H4c1, Haao, Habp4, Hacd2, Hacl1, Hacl2, Hadha, Hadhb, Hagh, Hal, Harbi1, Haus5, Haus7, Haus8, Hbp1, Hbs1l, Hccs, Hcn1, Hdac10,
Hdac4, Hdac5, Hddc3, Hdgf, Hdgfl2, Hdhd2, Hdhd3, Hdlbp, Heatr1, Heatr3, Heatr5a, Heatr5b, Hebp1, Heca, Hectd1, Hectd3, Helb, Hells, Helq, Hemk1, Hepacam2, Herc1, Herc2, Herc4, Herpud1,
Herpud2, Hes1, Hes6, Hexa, Hexd, Hexim1, Hexim2, Hey2, Hgd, Hgfac, Hgs, Hhex, Hibch, Hic1, Hilpda, Hinfp, Hint2, Hint3, Hira, Hirip3, Hist1h2ap, Hivep1, Hivep2, Hivep3, Hk3,
Hlf, Hltf, Hmg20a, Hmg20b, Hmgb1, Hmgb2, Hmgcr, Hmgcs1, Hmgcs2, Hmgn1, Hmgn2, Hmgn5, Hmgxb3, Hmmr, Hmox2, Hnrnpa0, Hnrnpa1, Hnrnpa2b1, Hnrnpa3, Hnrnpab, Hnrnpc, Hnrnph1, Hnrnph3, Hnrnpk, Hnrnpl,
Hnrnpll, Hnrnpr, Hnrnpu, Hnrnpul1, Hnrnpul2, Homer3, Homez, Hook1, Hook2, Hoxd4, Hp, Hp1bp3, Hpca, Hpcal4, Hpd, Hpf1, Hpn, Hps4, Hras, Hs1bp3, Hs2st1, Hs3st3b1, Hsbp1, Hsd11b1, Hsd17b12,
Hsd17b13, Hsd17b2, Hsd17b4, Hsd17b7, Hsd3b7, Hsf2, Hsf4, Hsp90aa1, Hsp90ab1, Hsp90b1, Hspa14, Hspa2, Hspa4, Hspa5, Hspa8, Hspa9, Hspb1, Hspb6, Hspb9, Hspbap1, Hspbp1, Hsph1, Htatsf1, Htr1b, Htr1d,
Htr6, Htra2, Huwe1, Hyal2, Hycc1, Hyi, Hykk, Iah1, Iars1, Iba57, Ibtk, Icam1, Icmt, Icosl, Id3, Id4, Idh1, Idh3b, Idh3g, Idi1, Idnk, Ido2, Ier2, Ier3ip1, Ier5,
Iffo1, Ifitm2, Ifitm3, Ifitm7, Ifrd1, Ifrd2, Ift122, Ift140, Ift172, Ift20, Ift22, Ift27, Ift38, Ift46, Ift52, Ift54, Ift56, Ift57, Ift74, Ift80, Iftap, Igfbp4, Ighmbp2, Igsf11, Igsf8,
Igsf9, Ik, Ikbkg, Ikzf4, Ikzf5, Il11ra1, Il15ra, Il17rd, Il1rn, Il4ra, Il6st, Ilf2, Ilf3, Ilk, Immp1l, Imp4, Impa2, Impact, Impdh2, Inafm2, Incenp, Ing1, Ing4, Ing5, Inhbc,
Inhbe, Inhca, Inip, Ino80, Ino80b, Ino80c, Ino80e, Inpp1, Inpp5a, Inpp5e, Inpp5k, Insig1, Insig2, Insr, Insyn1, Ints1, Ints10, Ints11, Ints12, Ints13, Ints14, Ints2, Ints3, Ints4, Ints5,
Ints6, Ints8, Invs, Ip6k1, Ip6k2, Ipmk, Ipo11, Ipo13, Ipo4, Ipo5, Ipo8, Ipo9, Iqce, Iqcg, Iqch, Iqck, Iqgap1, Iqgap3, Irak2, Irak4, Ireb2, Irf2, Irf2bp1, Irf2bp2, Irf5,
Irf8, Irf9, Irgq, Irs2, Isca1, Isca2, Iscu, Isg20l2, Isl1, Isoc2a, Isoc2b, Ist1, Isy1, Itch, Itga9, Itgb3bp, Itih3, Itih4, Itm2c, Itpkc, Itprid2, Itsn1, Itsn2, Ivd, Ivns1abp,
Iws1, Izumo4, Jade1, Jak2, Jakmip3, Jarid2, Jkamp, Jmjd6, Jmjd8, Josd1, Josd2, Jph1, Jpt1, Jpt2, Jun, Junb, Jup, Kalrn, Kansl1, Kansl1l, Kansl2, Kansl3, Kat5, Kat6a, Kat6b,
Kat7, Kat8, Katnal1, Katnal2, Katnb1, Katnip, Kazald1, Kbtbd11, Kbtbd2, Kbtbd3, Kbtbd7, Kbtbd8, Kcnb1, Kcnc3, Kcnd2, Kcng3, Kcnh1, Kcnip2, Kcnn2, Kcnq3, Kcnq5, Kctd10, Kctd12, Kctd17, Kctd18,
Kctd19, Kctd2, Kctd21, Kctd3, Kctd5, Kctd6, Kctd7, Kctd9, Kdelr1, Kdelr2, Kdm1a, Kdm1b, Kdm2b, Kdm3a, Kdm3b, Kdm4a, Kdm4b, Kdm4c, Kdm4d, Kdm5b, Kdm5c, Kdm6a, Kdm7a, Kdm8, Kdsr,
Keap1, Khsrp, Kiaa0100, Kif11, Kif13b, Kif14, Kif15, Kif16b, Kif17, Kif18a, Kif18b, Kif20b, Kif22, Kif24, Kif2a, Kif2c, Kif3a, Kif3b, Kif9, Kifbp, Kifc2, Kifc5b, Kin, Kiz, Klc3,
Klf10, Klf11, Klf13, Klf16, Klf3, Klf4, Klf5, Klf9, Klhdc10, Klhdc2, Klhdc4, Klhdc7a, Klhl12, Klhl13, Klhl18, Klhl20, Klhl24, Klhl25, Klhl29, Klhl5, Kmt2d, Kmt2e, Kmt5a, Kmt5b, Kmt5c,
Kng1, Kng2, Knop1, Kntc1, Kpna3, Kpna4, Kpnb1, Krabd3, Kremen1, Kri1, Krr1, Krt18, Krt222, Ktn1, Kxd1, Kyat1, Kyat3, L3hypdh, L3mbtl1, Lactb2, Lamb1, Lamp1, Lamtor2, Lamtor3, Lamtor4,
Lamtor5, Lancl2, Large1, Large2, Larp1, Larp1b, Larp4, Larp4b, Larp7, Lars2, Las1l, Lasp1, Lbhd1, Lbr, Lca5, Lcat, Lce1a2, Lclat1, Lcmt1, Lcn2, Lcor, Lcorl, Lcp1, Lctl, Ldb1,
Ldha, Ldlrad3, Ldlrap1, Lekr1, Lemd2, Leng8, Leo1, Leprot, Letm1, Letm2, Letmd1, Lgals12, Lgals8, Lgals9, Lgi1, Lgmn, Lgr4, Lhx1, Lias, Liat1, Lig4, Limk1, Limk2, Lims2, Lin37,
Lin54, Lipc, Lipe, Lipg, Lipm, Litaf, Llgl2, Lman1, Lman2, Lman2l, Lmbr1, Lmbr1l, Lmbrd1, Lmbrd2, Lmf2, Lmln, Lmnb1, Lmtk2, Lnpep, Lnx2, Lpcat3, Lpin1, Lrba, Lrch3, Lrch4,
Lrif1, Lrp12, Lrp3, Lrp4, Lrp6, Lrpap1, Lrpprc, Lrrc1, Lrrc14, Lrrc24, Lrrc27, Lrrc28, Lrrc31, Lrrc36, Lrrc40, Lrrc41, Lrrc45, Lrrc47, Lrrc4c, Lrrc51, Lrrc56, Lrrc59, Lrrc61, Lrrc63, Lrrc7,
Lrrc8a, Lrrc8b, Lrrc8d, Lrrcc1, Lrrfip1, Lrriq1, Lrrtm3, Lrsam1, Lrwd1, Lsm1, Lsm10, Lsm11, Lsm14a, Lsm14b, Lsm3, Lsm4, Lsm5, Lsm6, Lsm7, Lsm8, Lsr, Lss, Ltbr, Ltn1, LTO1,
Luc7l2, Luc7l3, Lurap1l, Luzp1, Ly6g2, Lyar, Lyrm1, Lyrm4, Lyrm7, Lysmd1, Lysmd4, Lyst, Lyzl4, Lzic, Lztfl1, Lzts2, M6pr, Macir, Maco1, Macrod1, Macrod2, Macroh2a1, Mad1l1, Madd, Maea,
Maf, Maf1, Mafa, Mafb, Maff, Mafg, Mafk, Magi2, Magoh, Magohb, Magt1, Mak, Mak16, Mamdc4, Maml1, Maml3, Mamstr, Man1a, Man1a2, Man2a1, Man2c1, Manbal, Manf, Map1lc3b, Map2k1,
Map2k3, Map2k4, Map2k7, Map3k1, Map3k10, Map3k2, Map3k3, Map3k4, Map3k5, Map3k7, Map4k5, Map6, Map7d1, Map9, Mapk1, Mapk1ip1l, Mapk3, Mapk6, Mapk8ip3, Mapk9, Mapkapk2, Mapkapk5, Mapkbp1, Mapre1, Mapre2,
Marchf3, Marchf7, Marchf8, Marf1, Mark2, Mark3, Mars1, Mars2, Maskbp3, Mast3, Mast4, Mat1a, Mat2b, Matr3, Mau2, Mavs, Max, Mbd2, Mbd3, Mbd4, Mbd5, Mbd6, Mbip, Mbl1, Mblac2,
Mbnl1, Mbtps1, Mccc1, Mcee, Mcfd2, Mcl1, Mcm10, Mcm3, Mcm3ap, Mcm4, Mcm6, Mcm7, Mcm8, Mcmbp, Mcoln1, Mcrip1, Mcrip2, Mcrs1, Mcu, Mdc1, Mdfic, Mdh1b, Mdh2, Mdk, Mdm2,
Mdn1, Mdp1, Me2, Meak7, Mecp2, Med1, Med10, Med12, Med13, Med15, Med17, Med18, Med19, Med21, Med22, Med24, Med25, Med26, Med29, Med30, Med4, Med6, Med7, Med8, Mef2a,
Mef2d, Megf11, Megf9, Meig1, Meis2, Meis3, Men1, Mepce, Mertk, Mesd, Metap1, Metap1d, Mettl1, Mettl13, Mettl14, Mettl15, Mettl16, Mettl17, Mettl18, Mettl21a, Mettl23, Mettl24, Mettl25, Mettl25b, Mettl26,
Mettl28, Mettl4, Mettl5, Mettl6, Mettl9, Mex3b, Mex3c, Mfap1a, Mfap1b, Mfap3l, Mfge8, Mfn1, Mfsd11, Mfsd12, Mfsd2a, Mgat2, Mgat3, Mgat4a, Mgat5, Mgll, Mgme1, Mgst1, Mgst3, Mia2, Mia3,
Micall2, Micos10, Micos13, Micu2, Mid1ip1, Midn, Mief1, Mief2, Mier1, Miga1, Miip, Mims1, Mims2, Mindy2, Mis18a, Mis18bp1, Mitd1, Mitf, Mkks, Mkln1, Mknk1, Mknk2, Mkrn2, Mkrn3, Mlec,
Mlf2, Mlh1, Mllt1, Mllt10, Mllt11, Mllt3, Mlxipl, Mlycd, Mmaa, Mmab, Mmachc, Mmadhc, Mms22l, Mmut, Mnat1, Mnt, Mob1a, Mob1b, Mob2, Mob3a, Mocos, Mocs1, Mocs2, Mon1a, Mon1b,
Morc2a, Morc3, Morf4l1, Morf4l2, Morn1, Morn2, Mospd3, Mpc1, Mpc2, Mpdz, Mphosph10, Mphosph6, Mphosph8, Mpnd, Mprip, Mpst, Mpv17l2, Mpz, Mpzl1, Mpzl2, Mre11a, Mrm1, Mrnip, Mroh1, Mrpl1,
Mrpl11, Mrpl12, Mrpl14, Mrpl16, Mrpl18, Mrpl19, Mrpl2, Mrpl20, Mrpl21, Mrpl28, Mrpl3, Mrpl30, Mrpl32, Mrpl34, Mrpl35, Mrpl37, Mrpl39, Mrpl41, Mrpl42, Mrpl44, Mrpl45, Mrpl48, Mrpl49, Mrpl50, Mrpl51
